Organism: Homo sapiens
Source: miEAA, NPInter precursor

microRNAs (2):
- hsa-mir-181d
- hsa-mir-421

microRNA set: NONHSAG031423
